Phenotype: Absent septum pellucidum
Species: Homo sapiens
Database: Human Phenotype Ontology gene annotations
Description: Absence of the septum pellucidum (meaning translucent wall in Latin - SP), also known as the ventricle of Sylvius. The septum pellucidum is a thin, triangular double membrane separating the frontal horns of the right and left lateral ventricles of the brain. It extends between the anterior portion of the corpus callosum, and the body of the fornix and its width varies from 1.5 to 3.0 mm.
Identifier: HP:0001331
Synonyms: Absence of septum pellucidum; Absence of the septum pellucidum; Agenesis of the septum pellucidum; Missing septum pellucidum
Parent terms: is a Abnormal septum pellucidum morphology
Child terms with annotated genes: Septo-optic dysplasia (24)

Genes with this phenotype in their diseases (61):
- PIEZO2 (piezo type mechanosensitive ion channel component 2): Marden-Walker syndrome (ORPHA:2461, occasional)
- SSR4 (signal sequence receptor subunit 4): SSR4-CDG (ORPHA:370927, occasional)
- PPP1R12A (protein phosphatase 1 regulatory subunit 12A): genitourinary and/or brain malformation syndrome (OMIM:618820, 1/12)
- GLI2 (GLI family zinc finger 2): Combined pituitary hormone deficiencies, genetic forms (ORPHA:95494, very rare)
- LETM1 (leucine zipper and EF-hand containing transmembrane protein 1): Wolf-Hirschhorn syndrome (OMIM:194190)
- HYLS1 (HYLS1 centriolar and ciliogenesis associated): hydrolethalus syndrome 1 (OMIM:236680); Hydrolethalus (ORPHA:2189, very frequent)
- CRPPA (CDP-L-ribitol pyrophosphorylase A): Walker-Warburg syndrome (ORPHA:899, frequent)
- SOX2 (SRY-box transcription factor 2): Septo-optic dysplasia spectrum (ORPHA:3157, frequent)
- FGFR2 (fibroblast growth factor receptor 2): Apert syndrome (ORPHA:87, frequent); Apert syndrome (OMIM:101200)
- KIF7 (kinesin family member 7): Hydrolethalus (ORPHA:2189, very frequent)
- B3GALNT2 (beta-1,3-N-acetylgalactosaminyltransferase 2): Walker-Warburg syndrome (ORPHA:899, frequent)
- PIGA (phosphatidylinositol glycan anchor biosynthesis class A): multiple congenital anomalies-hypotonia-seizures syndrome 2 (OMIM:300868, 1/1)
- NSD2 (nuclear receptor binding SET domain protein 2): Wolf-Hirschhorn syndrome (OMIM:194190)
- PROKR2 (prokineticin receptor 2): Septo-optic dysplasia spectrum (ORPHA:3157, frequent)
- LARGE1 (LARGE xylosyl- and glucuronyltransferase 1): Walker-Warburg syndrome (ORPHA:899, frequent)
- OTX2 (orthodenticle homeobox 2): Combined pituitary hormone deficiencies, genetic forms (ORPHA:95494, very rare); Septo-optic dysplasia spectrum (ORPHA:3157, frequent)
- MBTPS2 (membrane bound transcription factor peptidase, site 2): Ichthyosis follicularis-alopecia-photophobia syndrome (ORPHA:2273, occasional)
- CPLX1 (complexin 1): Wolf-Hirschhorn syndrome (OMIM:194190)
- RXYLT1 (ribitol xylosyltransferase 1): Walker-Warburg syndrome (ORPHA:899, frequent)
- LHX4 (LIM homeobox 4): Combined pituitary hormone deficiencies, genetic forms (ORPHA:95494, very rare)
- NFIX (nuclear factor I X): Marshall-Smith syndrome (OMIM:602535, 1/2)
- EZH2 (enhancer of zeste 2 polycomb repressive complex 2 subunit): Weaver syndrome (OMIM:277590)
- L1CAM (L1 cell adhesion molecule): X-linked hydrocephalus with stenosis of the aqueduct of Sylvius (OMIM:307000); Hydrocephalus with stenosis of the aqueduct of Sylvius (ORPHA:2182, occasional)
- FKRP (fukutin related protein): Walker-Warburg syndrome (ORPHA:899, frequent)
- ZSWIM6 (zinc finger SWIM-type containing 6): acromelic frontonasal dysostosis (OMIM:603671, 1/4)
- CSGALNACT1 (chondroitin sulfate N-acetylgalactosaminyltransferase 1): skeletal dysplasia, mild, with joint laxity and advanced bone age (OMIM:618870, 1/2)
- ARNT2 (aryl hydrocarbon receptor nuclear translocator 2): Septo-optic dysplasia spectrum (ORPHA:3157, frequent)
- CSPP1 (centrosome and spindle pole associated protein 1): Joubert syndrome with Jeune asphyxiating thoracic dystrophy (ORPHA:397715, occasional)
- FANCI (FA complementation group I): Fanconi anemia complementation group I (OMIM:609053, 11/12)
- FGFRL1 (fibroblast growth factor receptor like 1): Wolf-Hirschhorn syndrome (OMIM:194190)
- POMK (protein O-mannose kinase): Walker-Warburg syndrome (ORPHA:899, frequent)
- MUSK (muscle associated receptor tyrosine kinase): fetal akinesia deformation sequence 1 (OMIM:208150)
- COL4A1 (collagen type IV alpha 1 chain): Walker-Warburg syndrome (ORPHA:899, frequent)
- POMT2 (protein O-mannosyltransferase 2): Walker-Warburg syndrome (ORPHA:899, frequent)
- HCCS (holocytochrome c synthase): linear skin defects with multiple congenital anomalies 1 (OMIM:309801); Microphthalmia with linear skin defects syndrome (ORPHA:2556, occasional)
- COX7B (cytochrome c oxidase subunit 7B): linear skin defects with multiple congenital anomalies 1 (OMIM:309801); Microphthalmia with linear skin defects syndrome (ORPHA:2556, occasional)
- KIAA0586 (KIAA0586): Joubert syndrome with Jeune asphyxiating thoracic dystrophy (ORPHA:397715, occasional)
- POU1F1 (POU class 1 homeobox 1): Combined pituitary hormone deficiencies, genetic forms (ORPHA:95494, very rare)
- SOX3 (SRY-box transcription factor 3): Septo-optic dysplasia spectrum (ORPHA:3157, frequent)
- POMT1 (protein O-mannosyltransferase 1): Walker-Warburg syndrome (ORPHA:899, frequent)
- FGFR1 (fibroblast growth factor receptor 1): Encephalocraniocutaneous lipomatosis (ORPHA:2396, frequent); Septo-optic dysplasia spectrum (ORPHA:3157, frequent)
- FAAP100 (FA core complex associated protein 100): Fanconi anemia complementation group X (OMIM:621258, 1/2)
- WHCR (Wolf-Hirschhorn syndrome): Wolf-Hirschhorn syndrome (OMIM:194190)
- COL18A1 (collagen type XVIII alpha 1 chain): Knobloch syndrome 1 (OMIM:267750, 1/1)
- CILK1 (ciliogenesis associated kinase 1): endocrine-cerebro-osteodysplasia syndrome (OMIM:612651, 2/6)
- NDUFB11 (NADH:ubiquinone oxidoreductase subunit B11): linear skin defects with multiple congenital anomalies 1 (OMIM:309801); Microphthalmia with linear skin defects syndrome (ORPHA:2556, occasional)
- POMGNT1 (protein O-linked mannose N-acetylglucosaminyltransferase 1 (beta 1,2-)): Walker-Warburg syndrome (ORPHA:899, frequent)
- HESX1 (HESX homeobox 1): septooptic dysplasia (OMIM:182230); Combined pituitary hormone deficiencies, genetic forms (ORPHA:95494, very rare); Septo-optic dysplasia spectrum (ORPHA:3157, frequent)
- PLCH1 (phospholipase C eta 1): holoprosencephaly 14 (OMIM:619895, 1/4)
- PTDSS1 (phosphatidylserine synthase 1): Lenz-Majewski hyperostotic dysplasia (ORPHA:2658, occasional)
- DHCR24 (24-dehydrocholesterol reductase): Desmosterolosis (ORPHA:35107, very frequent)
- DYNC1I2 (dynein cytoplasmic 1 intermediate chain 2): neurodevelopmental disorder with microcephaly and structural brain anomalies (OMIM:618492, 1/3)
- B4GAT1 (beta-1,4-glucuronyltransferase 1): muscular dystrophy-dystroglycanopathy (congenital with brain and eye anomalies), type A13 (OMIM:615287, 1/4); Walker-Warburg syndrome (ORPHA:899, frequent)
- KRAS (KRas proto-oncogene, GTPase): Encephalocraniocutaneous lipomatosis (ORPHA:2396, frequent); Oculoectodermal syndrome (ORPHA:3339, very frequent)
- POMGNT2 (protein O-linked mannose N-acetylglucosaminyltransferase 2 (beta 1,4-)): Walker-Warburg syndrome (ORPHA:899, frequent)
- PROP1 (PROP paired-like homeobox 1): Combined pituitary hormone deficiencies, genetic forms (ORPHA:95494, very rare)
- FOXA2 (forkhead box A2): Combined pituitary hormone deficiencies, genetic forms (ORPHA:95494, very rare)
- EHMT1 (euchromatic histone lysine methyltransferase 1): Kleefstra syndrome due to 9q34 microdeletion (ORPHA:96147, occasional)
- FKTN (fukutin): Walker-Warburg syndrome (ORPHA:899, frequent)
- CTBP1 (C-terminal binding protein 1): Wolf-Hirschhorn syndrome (OMIM:194190)
- DAG1 (dystroglycan 1): Walker-Warburg syndrome (ORPHA:899, frequent)

Further genes annotated to more specific terms (11):
CDC42BPB, CDON, GPR161, MAU2, PTBP1, ROBO1, RSPO2, STAG2, TBX4, WDR11, WNT3
